INTELLECTUAL DEVELOPMENTAL DISORDER WITH MUSCLE TONE ABNORMALITIES AND DISTAL SKELETAL DEFECTS
Homo sapiens, Rat Genome Database disease ontology annotations

This disease is an autosomal recessive disorder characterized by global developmental delay apparent in infancy manifest as speech delay and late walking by a few years. Affected individuals have hypertonia or, more rarely, hypotonia; a notable common feature is facial myokymia with corresponding EMG findings.

Identifier: DOID:9008164
Synonyms: IDDMDS; LGI3-RELATED CONDITION; PERIPHERAL NERVE HYPEREXCITABILITY SYNDROME; PNHS
Parent terms: is a intellectual disability; is a musculoskeletal system disease
Evidence codes: IAGP association of genotype and phenotype

Genes annotated directly (1):
- LGI3 (leucine rich repeat LGI family member 3): IAGP from ClinVar; IAGP from OMIM; IAGP from ClinVar PMID:25741868; 1 more
